Compound: ALUMINUM
Species: Homo sapiens
Database: DSigDB
Evidence: text mining of abstracts

Genes named with it (61):
- AATF (apoptosis antagonizing transcription factor): PMID 21440537, 23573920, 23510099, 23168242, 22575537
- ACHE (acetylcholinesterase (Yt blood group)): PMID 23354609, 21240652, 21366957, 19895864, 21889563, 21787249
- ALB (albumin): PMID 22371781, 24621713, 19235218, 20006436, 24675187, 22251571
- APEX1 (apurinic/apyrimidinic endodeoxyribonuclease 1): PMID 23537706, 19960204, 23998202, 23497276, 23479061
- APP (amyloid beta precursor protein): PMID 20568471, 20553758, 22209725, 22507317, 23993988, 24114635
- ATP1B1 (ATPase Na+/K+ transporting subunit beta 1): PMID 21910207, 24809180, 24361508, 21448563, 21448563, 21887649
- ATP8A2 (ATPase phospholipid transporting 8A2): PMID 22099161, 20725867, 20053711, 23463459, 23691047, 23335921
- BBS9 (Bardet-Biedl syndrome 9): PMID 20188906, 20922950, 22914568, 23733912, 23767356
- BCL2 (BCL2 apoptosis regulator): PMID 21698264, 23065425, 21432213, 22945624, 23837566, 22464639
- CASP3 (caspase 3): PMID 22138567, 21972528, 23224641, 22507317, 20635689, 23292582
- CD4 (CD4 molecule): PMID 23447566, 20858450, 23421612, 22021679, 22013136, 22198605
- CD8A (CD8 subunit alpha): PMID 21787231, 23421612, 22021679, 22198605, 21518876, 21601626
- CDSN (corneodesmosin): PMID 23038272, 24773311, 24442208, 23030548, 24922253, 24691461
- CFB (complement factor B): PMID 23438734, 24634951, 23789057, 24988917, 23822378, 24604836
- CNR1 (cannabinoid receptor 1): PMID 22149826, 24320521, 21361171, 22830788, 21430855
- CXCR1 (C-X-C motif chemokine receptor 1): PMID 21568319, 24660986, 20567788, 23768096, 23907274
- CYLD (CYLD lysine 63 deubiquitinase): PMID 22873281, 20013751, 21621791, 23646763, 23356435, 22571898
- CYREN (cell cycle regulator of NHEJ): PMID 23367219, 20467079, 24024515, 21960023, 24577474, 21774011
- DNER (delta/notch like EGF repeat containing): PMID 22411048, 21276967, 20478377, 21168269, 24295771, 23075679
- F3 (coagulation factor III, tissue factor): PMID 24349573, 19859668, 22099154, 22873711, 24757505, 22692828
- GPX1 (glutathione peroxidase 1): PMID 22613782, 22583837, 24425351, 21787249, 24488531, 23856122
- GTF2A1L (general transcription factor IIA subunit 1 like): PMID 21780428, 24940171, 23198994, 24245169, 23565986, 23510004
- HBB (hemoglobin subunit beta): PMID 21340585, 23567531, 24170040, 23094527, 20563666, 22629092
- HPD (4-hydroxyphenylpyruvate dioxygenase): PMID 23040995, 20582610, 24044213, 21199899, 23458421, 24767110
- IFNG (interferon gamma): PMID 21787231, 20500129, 21557981, 20298499, 21601626, 20132920
- IL10 (interleukin 10): PMID 22192186, 23183095, 21276258, 22054420, 23228705, 20593840
- IL13 (interleukin 13): PMID 24294587, 25061742, 21244725, 24123121, 22967010
- IL2 (interleukin 2): PMID 21482422, 22205359, 21812958, 22326899, 22198605, 22198605
- IL4 (interleukin 4): PMID 21482422, 21810300, 22192186, 22192186, 21276258, 21609610
- IL5 (interleukin 5): PMID 20924661, 19858117, 21893052, 20953748, 22967010
- IL6 (interleukin 6): PMID 20058965, 22205359, 23219369, 22020196, 23928220, 23928220
- IRF6 (interferon regulatory factor 6): PMID 20099118, 24574270, 23121983, 22721845, 23613928, 23036162
- KRIT1 (KRIT1 ankyrin repeat containing): PMID 23627459, 21198773, 21698264, 24366850, 22050205
- LCN1 (lipocalin 1): PMID 20410570, 21337651, 23923388, 23175975, 20109287, 23960758
- LDHA (lactate dehydrogenase A): PMID 24011444, 22975960, 22024370, 21215972, 22713230, 22713230
- LNPEP (leucyl and cystinyl aminopeptidase): PMID 24867704, 22209299, 22235507, 20417031, 21273333, 22307782
- MAS1 (MAS1 proto-oncogene, G protein-coupled receptor): PMID 24292166, 23343279, 20864392, 20398744, 22801707, 23830719
- ME3 (malic enzyme 3): PMID 22163924, 21863348, 21577316, 24435914, 22307782, 20053183
- MPO (myeloperoxidase): PMID 20177812, 22908633, 21438384, 21555268, 21352234, 24381441
- MS2 (Multiple sclerosis, susceptibility to, 2): PMID 21745679, 22250388, 21842744, 20205469, 24429100, 23565986
- MUC7 (mucin 7, secreted): PMID 22330830, 21604694, 23155955, 24061722, 24658194
- NDUFA5 (NADH:ubiquinone oxidoreductase subunit A5): PMID 20675102, 22163924, 23497876, 22865669, 20353438, 21656326
- NELFCD (negative elongation factor complex member C/D): PMID 24574270, 21276258, 24986256, 20500129, 23228705, 22235058
- NOC2L (NOC2 like nucleolar associated transcriptional repressor): PMID 21621791, 24245297, 20795651, 21960023, 21774011
- NONO (non-POU domain containing octamer binding): PMID 21511178, 23183095, 24261790, 23806774, 23806774, 21497116
- OPTN (optineurin): PMID 24040826, 21448563, 23829947, 21190797, 20593840
- PAH (phenylalanine hydroxylase): PMID 20465303, 22510879, 21595462, 21329972, 20702507, 24935254
- PLXNA3 (plexin A3): PMID 23185946, 21381773, 23076615, 23948076, 23860230, 24881415
- PR@: PMID 21895072, 20146859, 22295231, 21389376, 23647286, 22731682
- PRDX2 (peroxiredoxin 2): PMID 21126475, 24253199, 24483099, 20545539, 22035218, 20629955
- PTH (parathyroid hormone): PMID 20535635, 21787697, 23023723, 23518489, 19948879, 21986491
- REXO1L1P (REXO1 like 1, pseudogene): PMID 22099163, 24359631, 19969403, 21537923, 24488531, 24486960
- ROS1 (ROS proto-oncogene 1, receptor tyrosine kinase): PMID 23537706, 24237306, 24907622, 20433941, 24907527, 21439360
- RUNX2 (RUNX family transcription factor 2): PMID 21438926, 20940803, 22307121, 22277605, 21164926, 24387419
- SLC25A20 (solute carrier family 25 member 20): PMID 20847423, 23233992, 23535404, 22928148, 23213890, 22330830
- SLC7A1 (solute carrier family 7 member 1): PMID 22645004, 24727051, 23702818, 23199702, 22099163, 20554214
- SNRPB (small nuclear ribonucleoprotein polypeptides B and B1): PMID 21435785, 20220248, 21227578, 23142511, 20570506, 22097021
- SOD1 (superoxide dismutase 1): PMID 23609067, 23537706, 21448563, 23046173, 21596576, 23998202
- TLR4 (toll like receptor 4): PMID 24464844, 24464844, 22927211, 22927211, 22075093, 22521140
- TNF (tumor necrosis factor): PMID 23183095, 22205359, 22020196, 22835726, 23228705, 20298499
- TRAPPC9 (trafficking protein particle complex subunit 9): PMID 22371781, 22371781, 24267053, 24862468, 20082004, 20836123
